Organism: Homo sapiens
Source: ChEA3 tissue library, cervix
Content: genes co-expressed with the factor in samples of this tissue

Co-expressed genes (300):
ELK1, SPINDOC, OTUD5, SLC6A8, ALDOA, PPP6R1, PLIN3, MEN1, SYDE1, AGPAT2, SERPINF2, APEX2, SMOX, BAG6, RNF40, SCNN1D, SAMD1, IZUMO4, GARIN5A, WIPI2, UPF1, WIZ, PKM, ARAF, TCF3,
ZNF672, GNB2, R3HDM4, PRPF19, IRAK1, CDK16, NIBAN2, RAVER1, PLP2, PSMD3, UBL4A, EEF2, RNF208, NFKBIL1, TMEM164, GAPDH, RELA, PRKAR1B, INTS15, UBQLN4, PRR14, RP4-669L17.8, KIAA0319, ZNF784, SLC8B1,
SLC6A10P, ZNF768, ZNF653, OSBP2, PIM1, MOB2, GABRR2, PHETA1, BTBD2, ALX1, SF3A2, IP6K1, NOL3, EMD, PREB, FPGS, PPP4C, VEGFB, ABTB1, SRMS, MMP23B, TRIM29, BORCS8-MEF2B, TBC1D3C, EEFSEC,
RNF187, C10orf90, ENO2, FZD10, FARSA, DAP, SGTA, UBASH3A, ZNF865, TSC22D4, EIF3B, SQSTM1, DOHH, CDC37, SYVN1, SLC27A3, ANKRD24, DNAAF5, CPTP, RBM10, GDI1, VPS37C, ALKBH5, SNX33, RAB11B,
HMGA1, C1orf226, SBK3, MISP, UBA1, HLA-U, KIAA2013, UNC93B1, THAP11, FOXF2, FKBP8, DVL1, TMEM221, PAGR1, PPME1, GIT1, PRKCSH, PLD3, ZNF395, IFITM10, AC005943.2, HSPBP1, FHL3, EVPLL, HCG4B,
INTS5, ARRDC2, GNA11, ZNF524, ITGA5, ZNF358, NTS, PFKP, SCAMP2, PIGT, MESP1, RCOR2, NR1D1, FA2H, GNMT, SEMA4B, CIZ1, MGAT4B, PANX2, NCLN, ADRM1, RP11-565P22.6, LRP5, MEGF6, GMEB2,
CCDC86, CDC34, EGLN3, LASP1, HK2, DYRK1B, FLOT2, U2AF2, CA9, SLC19A1, ZYX, NR1H2, SAMD10, S1PR4, C1QL1, RASGEF1C, SLC2A1, MAP1S, JUP, RPP25, DEPDC7, HOXC10, PPDPF, WBP1LP2, POLR2E,
HMG20B, NLRX1, SETD1A, TMEM158, PTPN23, PRDX5, RPS2P5, GPX1P1, TMEM185A, HSFX1, URM1, TMEM109, A4GALT, FTSJ1, MRPL10, B4GALT7, KRT16P1, PRR15, TATDN2, FBRSL1, ARF5, C8orf58, FNDC11, RHPN2, AAMP,
FOXC1, F8A1, AC234582.1, PGLS, STX5, TNFRSF1A, NID2, RAC1, ESRRA, PRDX2, TEX36, TMPRSS3, CCDC120, MB, COL4A6, SCAF1, GRB10, RHOT1P1, CCDC110, PTBP1, CCN5, SF1, SURF4, AGAP3, GPRC5A,
LDHA, EFHD2, MCM2, NONO, CHERP, MED12, FOLR1, ODAM, FTH1P15, MAP3K10, LYPLA2, RPL29, PPP1R14B, CARM1, ZBTB12, CPNE9, PARD6A, FBRS, NELFB, SH2B2, CSNK1G2, STXBP2, ATXN7L3, BRPF3, FOXO4,
ELF4, WASH7P, MUC1, CDK5R2, SLC35A2, SCAMP3, SEC24C, FGF17, MED25, PCGF2, NEURL2, CFB, CAPNS1, SLC16A8, ASF1B, C11orf24, GORASP1, PRKCG, IGFBP3, RNF44, TMEM250, TUBB4B, AL109927.1, ECE2, MKNK2,
TUBG1, BCL7B, LOXL2, RP11-415I12.2, TTC9B, THAP4, EEF1G, NUDT18, PTPRR, EIPR1, ELF3, RPS2, PPAN-P2RY11, VAC14, DHX37, DHRS7C, RUSF1, GPX1, HPCAL1, GRB7, RP11-298A10.2, GYS1, TSR2, TRIM28, TMCC2

Transcription factor: TFE3 (transcription factor binding to IGHM enhancer 3)
